Organism: Homo sapiens
Source: miEAA, miRTarBase mature

microRNAs (5):
hsa-miR-25-3p, hsa-miR-30a-5p, hsa-miR-92a-3p, hsa-let-7e-5p, hsa-miR-155-5p

microRNA set: SLC12A4
